Organism: Mus musculus
Source: miEAA, miRWalk GO mature

microRNAs (9):
- mmu-let-7b-5p
- mmu-miR-7b-5p
- mmu-miR-340-5p
- mmu-miR-16-5p
- mmu-miR-30e-5p
- mmu-miR-324-3p
- mmu-miR-17-5p
- mmu-miR-15a-5p
- mmu-miR-9-5p

microRNA set: GO0021794 thalamus development
